# nodular basal cell carcinoma

Organism: Homo sapiens
Source: Harmonizome dataset DISEASES Text-mining Gene-Disease Association Evidence Scores
Set type: disease
Association: gene-disease associations from automated text-mining of biomedical literature
Measurement: association by text-mining

Genes (26):
KRT35, KRT38, KRT31, KRT15, KRT4, HTN3, TLR7, KRT14, KRT8, MIXL1, TLR8, CYLD, SMO, MC1R, MMP9, IVL, CD68, TP53, HAS3, KRT5, GZMB, TIMP2, KRT20, MMP1, KRT7,
TIMP1
